Organism: Mus musculus
Source: Mouse Genome Informatics, Mammalian Phenotype annotations of single-gene genotypes

Genes whose perturbation gives this phenotype (82):
- Adgrg6 (adhesion G protein-coupled receptor G6): Adgrg6<tm1Lex>/Adgrg6<tm1Lex> PMID:21613327
- Aga (aspartylglucosaminidase): Aga<tm1Vk>/Aga<tm1Vk> PMID:9777961
- Agrn (agrin): Agrn<nmf380>/Agrn<nmf380>
- Atf2 (activating transcription factor 2): Atf2<tm1Glm>/Atf2<tm1Glm> PMID:8538792
- Atp2b2 (ATPase, Ca++ transporting, plasma membrane 2): Atp2b2<jog>/Atp2b2<jog> PMID:16880690
- Atp7a (ATPase, copper transporting, alpha polypeptide): Atp7a<Mo-dp2>/Atp7a<+>
- Atp8a2 (ATPase, aminophospholipid transporter-like, class I, type 8A, member 2): Atp8a2<wl>/Atp8a2<wl>
- Bdnf (brain derived neurotrophic factor): Bdnf<tm1Jae>/Bdnf<tm1Jae> PMID:8139657; Bdnf<tm1Tbn>/Bdnf<tm1Tbn> PMID:7568031
- Cacna1a (calcium channel, voltage-dependent, P/Q type, alpha 1A subunit): Cacna1a<tg-6J>/Cacna1a<tg-6J>; Cacna1a<tg-rol>/Cacna1a<tg-rol> PMID:4799944; Cacna1a<smrl>/Cacna1a<smrl>; 1 more
- Cacnb4 (calcium channel, voltage-dependent, beta 4 subunit): Cacnb4<lh-2J>/Cacnb4<lh-2J>
- Cdk4 (cyclin dependent kinase 4): Cdk4<tm1Bbd>/Cdk4<tm1Bbd> PMID:10319860
- Chchd10 (coiled-coil-helix-coiled-coil-helix domain containing 10): Chchd10<em8Lutzy>/Chchd10<+> PMID:30877432
- Clcn1 (chloride channel, voltage-sensitive 1): Clcn1<adr-mto>/Clcn1<adr-mto> PMID:7097320
- Cntn1 (contactin 1): Cntn1<tm1Brns>/Cntn1<tm1Brns> PMID:10595523
- Cntnap1 (contactin associated protein-like 1): Cntnap1<shm>/Cntnap1<shm> PMID:19816196
- cod (cerebellar outflow degeneration): cod/cod
- Cycs (cytochrome c, somatic): Cycs<tm1Mak>/Cycs<tm1Mak> PMID:15907471
- Dclk1 (doublecortin-like kinase 1): dcl/dcl
- Dmrt3 (doublesex and mab-3 related transcription factor 3): Dmrt3<tm1Hgc>/Dmrt3<tm1Hgc> PMID:22932389
- Dnm1 (dynamin 1): Dnm1<Ftfl>/Dnm1<Ftfl> PMID:20700442
- Dst (dystonin): Dst<Tg4>/Dst<Tg4> PMID:3138544; Dst<dt>/Dst<dt> PMID:133598; Dst<m3Btlr>/Dst<m3Btlr>; 2 more
- Dync1h1 (dynein cytoplasmic 1 heavy chain 1): Dync1h1<Swl>/Dync1h1<+>
- Efnb3 (ephrin B3): Efnb3<m1Btlr>/Efnb3<m1Btlr>
- Egr2 (early growth response 2): Egr2<tm4Pch>/Egr2<tm4Pch> PMID:18524893
- Epha4 (Eph receptor A4): Epha4<tm1Byd>/Epha4<tm1Byd> PMID:9789074; Epha4<m1Btlr>/Epha4<m1Btlr>
- Etv1 (ets variant 1): Etv1<tm1Tmj>/Etv1<tm1Tmj> PMID:10850491; Etv1<tm2Tmj>/Etv1<tm2Tmj> PMID:10850491
- Etv4 (ets variant 4): Etv4<tm1Arbr>/Etv4<tm1Arbr> PMID:12372283
- flim: flim/flim
- Frrs1l (ferric-chelate reductase 1 like): Frrs1l<tm1b(EUCOMM)Hmgu>/Frrs1l<tm1b(EUCOMM)Hmgu> PMID:30692144
- Fus (fused in sarcoma): Fus<tm1.1Emcf>/Fus<+> PMID:29053787
- Gal3st1 (galactose-3-O-sulfotransferase 1): Gal3st1<tm1Kho>/Gal3st1<tm1Kho> PMID:11917099
- Galc (galactosylceramidase): Galc<twi>/Galc<twi>
- Gars1 (glycyl-tRNA synthetase 1): Gars1<C201R>/Gars1<C201R> PMID:19470612
- Gli2 (GLI-Kruppel family member GLI2): Gli2<tm3(Gli1)Alj>/Gli2<tm3(Gli1)Alj> PMID:11748151
- Grid2 (glutamate receptor, ionotropic, delta 2): Grid2<ts3>/Grid2<ts3> PMID:25250835
- Grm1 (glutamate receptor, metabotropic 1): Grm1<tm1Dgen>/Grm1<tm1Dgen>
- hpc (hyperspiny Purkinje cell): hpc/hpc PMID:6841964
- Htt (huntingtin): Htt<tm2Detl>/Htt<tm2Detl> PMID:11152661; Htt<tm1Detl>/Htt<tm1Detl> PMID:11152661; Htt<tm1Detl>/Htt<+> PMID:11152661; 1 more
- Kcne1 (potassium voltage-gated channel, Isk-related subfamily, member 1): Kcne1<tm1Sfh>/Kcne1<tm1Sfh> PMID:15243133
- Kcnn2 (potassium intermediate/small conductance calcium-activated channel, subfamily N, member 2): Kcnn2<fri>/Kcnn2<fri> PMID:11442353; Kcnn2<bc>/Kcnn2<bc>; Kcnn2<bc-2J>/Kcnn2<bc-2J> PMID:6949984; 3 more
- L1cam (L1 cell adhesion molecule): L1cam<tm1Mtei>/Y PMID:9354804
- Lama4 (laminin, alpha 4): Lama4<tm1Ktry>/Lama4<tm1Ktry> PMID:11809810
- Ldb3 (LIM domain binding 3): Ldb3<tm1Chen>/Ldb3<tm1Chen> PMID:11696561
- Lpin1 (lipin 1): Lpin1<fld>/Lpin1<fld> PMID:2722772
- Lx (luxate): Lx/Lx PMID:24539709
- Mid1 (midline 1): Mid1<tm1Mero>/Y PMID:20181585
- mneu (motor neuron disease): mneu/mneu
- Myo5a (myosin VA): Myo5a<d-l>/Myo5a<d-l>
- nd (nodding): nd/nd
- Ntf3 (neurotrophin 3): Ntf3<tm1Jae>/Ntf3<tm1Jae> PMID:7514502
- Ntrk3 (neurotrophic tyrosine kinase, receptor, type 3): Ntrk3<tm1Bbd>/Ntrk3<tm1Bbd> PMID:8145824
- nur48: nur48/nur48
- nur49: nur49/nur49
- nur53: nur53/nur53
- nur54: nur54/nur54
- nur55: nur55/nur55
- nur56: nur56/nur56
- nur61: nur61/nur61
- nur62: nur62/nur62
- nur64: nur64/nur64
- Nur67: Nur67/Nur67<+>
- Park7 (Parkinson disease (autosomal recessive, early onset) 7): Park7<tm1Xz>/Park7<tm1Xz> PMID:15799973
- Pcdha9 (protocadherin alpha 9): Pcdha9<em1Zhxu>/Pcdha9<em1Zhxu> PMID:38467605; Pcdha9<em1Zhxu>/Pcdha9<+> PMID:38467605; Pcdha9<em2Zhxu>/Pcdha9<em2Zhxu> PMID:38467605
- Pla2g6 (phospholipase A2, group VI): Pla2g6<tm1Turk>/Pla2g6<tm1Turk> PMID:18202189; Pla2g6<tm1Tsu>/Pla2g6<tm1Tsu> PMID:18305254
- Ppm1l (protein phosphatase 1 (formerly 2C)-like): Ppm1l<tm1Tkoba>/Ppm1l<tm1Tkoba> PMID:27680501
- Psap (prosaposin): Psap<tm3.1Ggb>/Psap<tm3.1Ggb> PMID:20015957
- Rnf170 (ring finger protein 170): Rnf170<Gt(OST104375)Lex>/Rnf170<Gt(OST104375)Lex> PMID:26433933
- Rora (RAR-related orphan receptor alpha): Rora<sg-3J>/Rora<sg-3J>
- Rorb (RAR-related orphan receptor beta): Rorb<m2Btlr>/Rorb<m2Btlr>; Rorb<m3Btlr>/Rorb<m3Btlr>
- Scn8a (sodium channel, voltage-gated, type VIII, alpha): Scn8a<med-jo>/Scn8a<med-jo>
- Shc1 (src homology 2 domain-containing transforming protein C1): Shc1<tm7Paw>/Shc1<tm7Paw> PMID:17626887
- Slc12a6 (solute carrier family 12, member 6): Slc12a6<tm1Dlp>/Slc12a6<tm1Dlp> PMID:12368912
- Slc25a12 (solute carrier family 25 (mitochondrial carrier, Aralar), member 12): Slc25a12<Gt(OST123999)Lex>/Slc25a12<Gt(OST123999)Lex> PMID:23216354
- Spg7 (SPG7, paraplegin matrix AAA peptidase subunit): Spg7<tm1Eir>/Spg7<tm1Eir> PMID:14722615
- ti (tipsy): ti/ti
- Tim (translocation induced circling mutation): Tim<T(4;17)3Lws>/Tim<+> PMID:2320026
- tor (tortured): tor/tor
- Trpc3 (transient receptor potential cation channel, subfamily C, member 3): Trpc3<tm1.1Akon>/Trpc3<tm1.1Akon> PMID:18701065
- Vamp1 (vesicle-associated membrane protein 1): Vamp1<lew>/Vamp1<lew> PMID:17102983
- Washc4 (WASH complex subunit 4): Washc4<em1Ssod>/Washc4<em1Ssod> PMID:33749590
- Zfp106 (zinc finger protein 106): Zfp106<tm1a(KOMP)Wtsi>/Zfp106<tm1a(KOMP)Wtsi> PMID:26604141
- Zic1 (zinc finger protein of the cerebellum 1): Zic1<tm1Jaru>/Zic1<tm1Jaru> PMID:9412507

Phenotype: impaired limb coordination
reduced ability to organize limb movements to execute complex maneuvers, such as walking
Identifier: MP:0001524
Parent terms: is a impaired coordination; is a abnormal locomotor coordination
